Organism: Homo sapiens
Source: Enrichr library CellMarker Augmented 2021
Set type: marker genes of a cell type
Resource: http://biocc.hrbmu.edu.cn/CellMarker/

Genes (9):
CD14, IL3RA, ITGAM, FCGR3A, CD33, FCGR3B, FUT4, CEACAM8, ITGAX

Gene list: Intermediate monocyte:Peripheral Blood
